Structure: medial floor plate
Species: Danio rerio
Database: Alliance of Genome Resources curated wild-type expression
Description: Portion of tissue that is the medial part of the floor plate and is located adjacent to the notochord.
Identifier: ZFA:0001257
Parent terms: is a anatomical entity; is a portion of tissue; part of floor plate
Aspect: zebrafish anatomy

Genes expressed here (16):
- sulf2b (sulfatase 2b): (Pharyngula:Prim-25, RNA in situ) PMID:33420239; (Pharyngula:Prim-5, RNA in situ) PMID:33420239
- sulf1 (sulfatase 1): (Pharyngula:Prim-25, RNA in situ) PMID:24595292; (Pharyngula:Prim-5, RNA in situ) PMID:24595292; 1 more
- tal2 (T-cell acute lymphocytic leukemia 2): (Segmentation:14-19 somites, RNA in situ) PMID:17045256
- cdkl1 (cyclin dependent kinase like 1 (CDC2 related kinase)): (Pharyngula:Prim-25, RNA in situ) PMID:21747697
- spon1b (spondin 1b): (Pharyngula:Prim-5, RNA in situ) PMID:29754802
- spon1a (spondin 1a): (Segmentation:14-19 somites, RNA in situ) PMID:17045256
- foxa1 (forkhead box A1): (Segmentation:14-19 somites, RNA in situ) PMID:18284698
- shha (sonic hedgehog signaling molecule a): (Segmentation:14-19 somites, RNA in situ) PMID:18284698; (Segmentation:14-19 somites, RNA in situ) PMID:24595292; 11 more
- foxa (forkhead box A sequence): (Pharyngula:Prim-5, RNA in situ) PMID:9655820; (Pharyngula:Prim-5, RNA in situ) PMID:19305393; 1 more
- col2a1a (collagen, type II, alpha 1a): (Pharyngula:Prim-15, RNA in situ) PMID:11493557; (Pharyngula:Prim-5, RNA in situ) PMID:11566855; 1 more
- igfbp7 (insulin like growth factor binding protein 7): (Segmentation:14-19 somites, RNA in situ) PMID:19542015; (Segmentation:26+ somites, RNA in situ) PMID:19542015; 1 more
- foxa2 (forkhead box A2): (Segmentation:14-19 somites, RNA in situ) PMID:17045256; (Segmentation:14-19 somites, RNA in situ) PMID:15582776; 7 more
- gfap (glial fibrillary acidic protein): (Pharyngula:Prim-5, RNA in situ) PMID:18977412
- foxj1a (forkhead box J1a): (Segmentation:20-25 somites, RNA in situ) PMID:19011630
- wnt4b (wingless-type MMTV integration site family, member 4b): (Pharyngula:Prim-25, RNA in situ) PMID:10704875; (Pharyngula:Prim-5, RNA in situ) PMID:10704875
- arxa (aristaless related homeobox a): (Pharyngula:Prim-5, RNA in situ) PMID:24595292
